Organism: Homo sapiens
Source: Enrichr library CCLE Proteomics 2020
Set type: proteins with high abundance in a cell line or tissue by mass spectrometry
Resource: https://portals.broadinstitute.org/ccle

Genes (221):
AARS2, ABHD14A, ACAN, ACSS2, AGAP3, ALDH1A3, ALDH1B1, ANKRD35, ANKS1A, ANKS1B, APOC1, ARL5A, ARMC10, ARMC9, ASAH1, ATMIN, ATP2B4, ATP6V0D2, ATP6V1C1, ATP6V1C2, ATP6V1D, B4GALT2, BCL2L13, BIRC7, BRI3,
BSN, C19orf12, C1orf21, C2orf69, CBLB, CBX6, CD63, CD79A, CD81, CDK2, CHST6, CMTM7, CNTNAP2, COL19A1, COL9A3, CPOX, CTHRC1, CYGB, DAAM2, DTWD2, DTYMK, DUSP4, ELOVL6, ERG28, FAM234B,
FAM91A1, FARP2, FCER1G, FIS1, FMO3, FNTB, GANC, GGH, GGT7, GJB1, GLB1L, GNPDA1, GNPTAB, GNPTG, GNS, GPM6B, GPR143, GPRC5B, GSN, GYG2, HDAC5, HDHD5, HELZ, HGSNAT, HSD17B7,
HTRA1, IER3IP1, IKBKB, IL1RAP, INPP5F, IQCB1, ITGA10, ITIH3, KIF3C, LARS2, LCLAT1, LDLRAP1, LEPROTL1, LHFPL2, LIPA, LIPG, LMBR1, LNP, LOXL3, LOXL4, LPIN1, LRRC57, LYST, MACIR, MAN1C1,
MAP2K3, MAP3K5, MAPKBP1, MBOAT1, METTL8, METTL9, MFSD12, MIMS1, MIMS2, MOSPD2, MREG, NANP, NATD1, NBL1, NCK2, NDUFAF6, NNT, NOCT, NPC1L1, NR4A1, NR4A3, NRSN2, NT5DC3, OGFOD3, P2RX4,
PHF1, PI4KA, PIF1, PIGA, PIGB, PIGM, PIKFYVE, PLP1, PLTP, PMEL, PRRX2, PSCA, PTCD2, PTDSS1, PTGR3, PYCR2, QDPR, QPCT, RAB7A, RAP1GDS1, RAP2B, REEP1, RENBP, RETREG1, RHOQ,
RIPOR2, RLBP1, RNF13, RNF170, RPS26, RTN2, RYK, SAMD4A, SARDH, SDCBP, SEC14L1, SEMA4C, SEPTIN5, SERINC5, SERPINE2, SH3RF3, SLC19A2, SLC23A2, SLC24A5, SLC25A1, SLC25A4, SLC27A1, SLC27A3, SLC35B4, SLC37A3,
SLC45A2, SLC50A1, SLC66A3, SLC6A15, SLC7A8, SLFN14, SMS, SOX10, SOX6, SPHK1, SPIRE2, SPRY4, ST3GAL6, STOM, SV2A, SYCP1, TBC1D14, TBC1D16, TBC1D4, TBC1D7, TECPR1, TESC, THEMIS, TMEM101, TMEM120B,
TMEM161B, TMEM168, TMEM268, TMEM68, TMEM97, TRMT2A, TSPAN14, TSPAN3, TTC7B, TTYH2, TUBA8, TYR, TYRP1, UBE2W, VARS2, VAT1, VPS35L, WASF3, WIPF3, ZNF594, ZXDC

Gene set: SH4 SKIN TenPx01
